microRNA set: dTTP biosynthetic process (GO:0006235)
Species: Mus musculus
Database: miEAA, GO Annotations indirect mature

microRNAs (1):
mmu-miR-181a-5p
